# IRF8 (interferon regulatory factor 8)

Organism: Homo sapiens
Source: ChEA3, GTEx co-expression library
Content: the 300 genes whose expression follows the factor's most closely across GTEx samples

Co-expressed genes (299):
CNR2, CD79A, TNFRSF13C, FCMR, PARP15, ZC3H12D, BLK, CCR6, LINC01215, MAP4K1, HLA-DOB, WDFY4, MS4A1, TMEM156, SP140, STAP1, RHOH, CD19, SCIMP, TLR10, SLAMF6, CD79B, CD27, NAPSB, TMC8,
PLCG2, BTK, CD52, LINC00996, POU2F2, LINC00926, LINC01480, DOCK2, CD180, NUP210, LINC00426, CD84, POU2AF1, LINC01781, FCRLA, PAX5, FCRL5, FGD2, CR2, GRAP, HLA-DOA, SPIB, LILRB1, HLA-DRA, PTPN6,
SAILR, IRF5, CARD11, NLRC3, BANK1, TMC6, CIITA, CEPT1, HLA-DMB, CD22, LY86, SIT1, GVINP1, CD37, INPP5D, NIBAN3, SASH3, P2RX5, CLEC2D, DOCK8, DRAM2, PRAMENP, HLA-F, P2RY10, CD48,
CD74, PIM2, KLHL6, IKZF3, TNFAIP8, NFKBIE, APOBEC3D, LPXN, HLA-DQA1, CLEC17A, NLRC5, SLAMF7, TRIM22, HLA-DPA1, CERKL, PNOC, IRAG2, PTPRCAP, BTLA, TNFRSF13B, TTC24, P2RY8, BLNK, HCP5, SPN,
TMSB4X, NCKAP1L, PSMB9, UNC93B1, HLA-DPB1, MFNG, NRROS, VPREB3, FAM30A, PARVG, ARHGEF1, CSK, MCM5, IL24, ITGA4, HLA-DQB1, LAX1, HSH2D, ABI3, IL2RA, STK4, IL10RA, RCSD1, TRAF3IP3, PIK3AP1,
CLECL1, IKZF1, MPEG1, PTPN22, SP140L, PIK3CD, ARHGAP4, PSMB8, RASAL3, FCRL2, AIM2, FCRL1, CYTH1, APOBEC3G, CCR7, TMEM131L, TCL1A, MCOLN2, OAS2, LINC01684, ISG20, CALHM6, MYO1G, DENND1C, IL21R,
CDC42SE2, GPR174, ITGB7, GNGT2, BTN3A2, EAF2, RNASET2, LY75, ADGRG5, MAN2B1, CD86, CD1C, HLA-DMA, BIRC3, BMF, TNF, SEPTIN6, TRIM14, PSMB10, SLAMF1, HLA-DRB1, ACAP1, TLR7, PSMB8-AS1, TYK2,
RFX5, AKNA, ZNF107, GPR55, DENND2D, GRK2, BATF, EBI3, HVCN1, SYK, CD72, ARHGAP30, MOB1A, CXCR3, CORO1A, UCP2, SEMA7A, TNFRSF17, BFSP2, IRF4, APOBEC3F, VOPP1, FCER2, PLEK, CD40,
ZNF101, IFNAR2, KBTBD8, CXCR5, MYBL2, LY9, SLFN13, FERMT3, SH3KBP1, PATL2, CD69, MIR5195, SIPA1, CCDC88C, TAP1, LIMD2, GPR183, SNX8, EDEM1, IFIH1, CD38, CD53, IL16, CD80, SAMD9L,
MAP4K2, PTPN7, ABRACL, FLI1, FCGR2B, PARP14, LYN, ARHGAP45, RUFY4, RUNX3, IL27RA, LGALS9, CARD8, RPL31P11, APOBEC3H, UBE2J1, CD70, IL9R, SP110, CORO7, SLFN12L, TAP2, VHL, ARPC1B, ADPGK,
RUBCNL, ZNF831, FCRL3, PLCB2, BTN3A1, SP100, TMEM106A, ATP2A3, IFNG-AS1, MIR3667HG, PDCD1, RINL, EPSTI1, TNFRSF14, PDE6G, ITGAL, PSD4, LAT2, LCK, TBC1D10C, LINC01800, CYBA, MOB3A, CD226, PLEKHG7,
GRB2, LMNB1, IL12RB1, SIDT1, LTB, MIR3142HG, ANKRD44, MIS18BP1, CD1D, LINC00494, BAX, LILRA4, ZNF267, BFSP2-AS1, LRRK1, RASGRP2, SCARNA9, SKAP1, TNFRSF8, RAC2, BCAS4, LTA, STK10, PSME1
